Organism: Homo sapiens
Source: Enrichr library GWAS Catalog 2025
Set type: genes mapped to variants associated with a trait
Resource: https://www.ebi.ac.uk/gwas

Genes (9):
ACTR3B, ARHGEF12, CALD1, CUX1, FOXN3, LMOD2, LRRTM4, NRL, PBX4

Gene set: ATTENTION DEFICIT HYPERACTIVITY DISORDER SYMPTOM SCORE
